hydrogen peroxide catabolic process
Macaca mulatta, Gene Ontology annotations

The chemical reactions and pathways resulting in the breakdown of hydrogen peroxide (H2O2).

Identifier: GO:0042744
Synonyms: H2O2 catabolic process; hydrogen peroxide breakdown; hydrogen peroxide catabolism; hydrogen peroxide degradation
Parent terms: is a catabolic process; is a hydrogen peroxide metabolic process
Aspect: biological process
Evidence codes: IBA biological aspect of ancestor; IEA electronic annotation

Genes annotated directly (5):
- APOA4 (apolipoprotein A4): involved in, IEA
- CAT (catalase): involved in, IEA; IBA
- GPX1 (glutathione peroxidase 1): involved in, IBA; IEA
- MPO (myeloperoxidase): involved in, IEA
- PXDN (peroxidasin): involved in, IEA

Genes annotated directly: involved in, IBA (7):
A0A5F8AKU6, GPX3, PRDX1, PRDX2, PRDX3, PRDX4, PRDX5
